Organism: Saccharomyces cerevisiae
Source: YeastEnrichr library GO Biological Process 2018
Set type: genes annotated to a Gene Ontology biological process

Genes (22):
CDC42, DIG1, DIG2, FKH1, FKH2, GAL83, IME4, KAP123, KSP1, MKS1, MUM2, NRG1, NRG2, PHD1, RAS2, SIP1, SIP2, SLZ1, SNF1, STE12, TEC1, UBA4

Gene list: regulation of pseudohyphal growth (GO:2000220)
